Organism: Homo sapiens
Source: Harmonizome dataset GO Biological Process Annotations 2023
Set type: biological process
Association: gene-biological process associations from curated gene annotations
Measurement: association by literature curation

Genes (25):
ARL8B CD2 CEBPG CLEC2A CORO1A FCGR3A GZMB KIF5B KIR3DL1 KLRF2 KLRK1 LYST MICA NKG7 PLEKHM2 RAET1E RAET1G SLAMF7 TUBB2A TUBB4B ULBP1 ULBP2 ULBP3 VAMP2 VAMP7

Gene list: natural killer cell mediated cytotoxicity
The directed killing of a target cell by a natural killer cell through the release of granules containing cytotoxic mediators or through the engagement of death receptors. (Gene Ontology, GO_0042267)
Link: http://amigo.geneontology.org/amigo/term/GO_0042267
